abnormal pre-chordal neural plate morphology
Xenopus laevis, Xenbase phenotype annotations

Any unspecified morphological anomaly of the pre-chordal neural plate, such as, for example, abnormal shape or colour.

Identifier: XPO:0102341
Synonyms: abnormal morphology of pre-chordal neural plate

Genes whose perturbation gives this phenotype (2):
- atp6v0c.S (ATPase, H+ transporting, lysosomal 16kDa, V0 subunit c S homeolog): mRNA injection PMID:21761475
- atp6v0c.L (ATPase, H+ transporting, lysosomal 16kDa, V0 subunit c L homeolog): mRNA injection PMID:21761475
